Disease: mitochondrial DNA depletion syndrome 4B
Species: Caenorhabditis elegans
Database: Alliance of Genome Resources disease annotations
Description: A mitochondrial DNA depletion syndrome that is characterized by chronic gastrointestinal dysmotility and pseudoobstruction, cachexia, progressive external ophthalmoplegia, axonal sensory ataxic neuropathy, and muscle weakness, and has material basis in autosomal recessive inheritance of compound heterozygous mutation in the mitochondrial DNA polymerase gamma gene (POLG) on chromosome 15q26.
Identifier: DOID:0080123
Synonyms: mitochondrial DNA depletion syndrome 4B (MNGIE type); mitochondrial neurogastrointestinal encephalopathy syndrome, POLG-related; MNGIE, POLG-related; MTDPS4B
Parent terms: is a autosomal recessive disease; is a Mitochondrial DNA Depletion Syndrome, MNGIE Type
Evidence codes: IEA electronic annotation

Associated genes (1):
- polg-1 (DNA-directed DNA polymerase): implicated via orthology, IEA based on POLG (Hsa)
